developmental and epileptic encephalopathy 49
Homo sapiens, Alliance of Genome Resources disease annotations

A developmental and epileptic encephalopathy characterized by neonatal onset of seizures, global developmental delay with intellectual disability and lack of speech, hypotonia, spasticity, and coarse facial features that has material basis in homozygous or compound heterozygous mutation in the DENND5A gene on chromosome 11p15.

Identifier: DOID:0080441
Synonyms: DEE49; DENND5A-RELATED CONDITION; early infantile epileptic encephalopathy 49; EIEE49
Parent terms: is a early infantile epileptic encephalopathy; is a autosomal recessive disease; is a developmental and epileptic encephalopathy
Evidence codes: IAGP association of genotype and phenotype

Associated genes (1):
- DENND5A (DENN domain containing 5A): implicated, IAGP
